Organism: Danio rerio
Source: Gene Ontology annotations
Aspect: molecular function
Evidence codes: IBA biological aspect of ancestor

Genes annotated directly (3):
- sfxn5a (sideroflexin 5a): enables, IBA
- sfxn5b (sideroflexin 5b): enables, IBA
- slc13a5a (solute carrier family 13 member 5a): enables, IBA

Further genes annotated to more specific terms (2):
slc25a1a, slc25a1b

GO term: citrate transmembrane transporter activity
Enables the transfer of citrate, 2-hydroxy-1,2,3-propanetricarboxylate, from one side of a membrane to the other.
Identifier: GO:0015137
Parent terms: is a tricarboxylic acid transmembrane transporter activity
Child terms with annotated genes: citrate secondary active transmembrane transporter activity (2)
